Organism: Mus musculus
Source: Rat Genome Database disease ontology annotations
Evidence codes: IMP mutant phenotype; ISO sequence orthology

Genes annotated directly (5):
- Cxcl1 (C-X-C motif chemokine ligand 1): ISO PMID:19148791
- Mpo (myeloperoxidase): ISO PMID:20950601
- Icam1 (intercellular adhesion molecule 1): ISO PMID:20885979
- Tnfsf15 (tumor necrosis factor (ligand) superfamily, member 15): ISO from CTD PMID:20980995
- Ccr1 (C-C motif chemokine receptor 1): IMP PMID:11875005

Further genes annotated to more specific terms (15):
Afg3l2 Ccr3 Tlr2 Ccl26 Il17a Fgfr2 Itgam Ccr2 Il5 P2rx7 Cd80 Sin3a Osmr Tlr4 Il10

Disease: Enteritis
Inflammation of any segment of the SMALL INTESTINE.
Identifier: DOID:9007156
Synonyms: Enteritides
Parent terms: is a gastroenteritis; is a intestinal disease
Child terms with annotated genes: ileitis (9); eosinophilic gastroenteritis (6)
